GO term: bone trabecula formation
Species: Bos taurus
Database: Gene Ontology annotations
Description: The process of creating a trabecula in the bone. A trabecula is a tissue element in the form of a small beam, strut or rod.
Identifier: GO:0060346
Synonyms: bone trabeculation; skeletal trabecula formation; skeletal trabeculation
Parent terms: is a trabecula formation; part of skeletal system morphogenesis; part of bone trabecula morphogenesis
Aspect: biological process
Evidence codes: IEA electronic annotation

Genes annotated directly (1):
- FBN2 (fibrillin 2): involved in, IEA
